# muscle degeneration

Organism: Mus musculus
Source: Mouse Genome Informatics, Mammalian Phenotype annotations of single-gene genotypes

pathological deterioration of muscle tissue, often accompanied by loss of function

Genes whose perturbation gives this phenotype (30):
- Actc1 (actin, alpha, cardiac muscle 1): Actc1<tm1Jll>/Actc1<tm1Jll> PMID:14605248
- App (amyloid beta precursor protein): App<tm2.1Ldad>/App<tm2.1Ldad> PMID:21103325
- Atxn1 (ataxin 1): Atxn1<tm1Hzo>/Atxn1<+> PMID:12086639
- Cacna1s (calcium channel, voltage-dependent, L type, alpha 1S subunit): Cacna1s<mdg>/Cacna1s<mdg> PMID:14300096
- Cav3 (caveolin 3): Cav3<tm1Ncnp>/Cav3<tm1Ncnp> PMID:11115849
- Chkb (choline kinase beta): Chkb<rmd>/Chkb<rmd> PMID:16371353
- Cisd2 (CDGSH iron sulfur domain 2): Cisd2<tm1Tfts>/Cisd2<tm1Tfts> PMID:19451219
- Col13a1 (collagen, type XIII, alpha 1): Col13a1<tm1Pih>/Col13a1<tm1Pih> PMID:11583983
- Ctns (cystinosis, nephropathic): Ctns<tm1Antc>/Ctns<tm1Antc> PMID:12370309
- Des (desmin): Des<tm1Cap>/Des<tm1Cap> PMID:8794866
- Dhrs7b (dehydrogenase/reductase 7B): Dhrs7b<Gt(OST255410)Lex>/Dhrs7b<Gt(OST255410)Lex>
- Dmd (dystrophin, muscular dystrophy): Dmd<mdx>/Dmd<mdx> PMID:6583703; Dmd<tm1Mok>/Y PMID:9299538; Dmd<mdx>/Y PMID:6583703; 1 more
- Hat1 (histone aminotransferase 1): Hat1<tm1.1Mrpa>/Hat1<+> PMID:31290578
- Hoxc13 (homeobox C13): Hoxc13<N>/Hoxc13<N>
- Ighmbp2 (immunoglobulin mu DNA binding protein 2): Ighmbp2<nmd-2J>/Ighmbp2<nmd-2J> PMID:15069027; Ighmbp2<nmd>/Ighmbp2<nmd> PMID:7749225
- Itga7 (integrin alpha 7): Itga7<tm1Umr>/Itga7<tm1Umr> PMID:9354797
- Ky (kyphoscoliosis peptidase): Ky<ky>/Ky<ky> PMID:1372391
- Lama2 (laminin, alpha 2): Lama2<tm1Eeng>/Lama2<tm1Eeng> PMID:20876525
- Large1 (LARGE xylosyl- and glucuronyltransferase 1): Large1<myd>/Large1<myd> PMID:939913
- Lmna (lamin A): Lmna<tm1Stw>/Lmna<tm1Stw> PMID:10579712
- Myoz1 (myozenin 1): Myoz1<tm1Eno>/Myoz1<tm1Eno> PMID:18846255
- nmf118: nmf118/nmf118
- Plec (plectin): Plec<tm1Gwi>/Plec<tm1Gwi> PMID:9389647; Plec<tm2Gwi>/Plec<tm2Gwi> PMID:9389647
- pma (peroneal muscular atrophy): pma/pma PMID:8462748
- Pmp22 (peripheral myelin protein 22): Pmp22<Tr-J>/Pmp22<+> PMID:9147228
- Scn8a (sodium channel, voltage-gated, type VIII, alpha): Scn8a<dmu>/Scn8a<dmu> PMID:11532991
- Sgcd (sarcoglycan, delta (dystrophin-associated glycoprotein)): Sgcd<tm1Mcn>/Sgcd<tm1Mcn> PMID:10862711
- Sgcg (sarcoglycan, gamma (dystrophin-associated glycoprotein)): Sgcg<tm1Oza>/Sgcg<tm1Oza> PMID:12609501
- Ttn (titin): Ttn<mdm>/Ttn<mdm>
- Usp14 (ubiquitin specific peptidase 14): Usp14<nmf375>/Usp14<nmf375>

Further genes annotated to more specific terms (27):
- Arsb (arylsulfatase B)
- Ank1 (ankyrin 1, erythroid)
- Acvr1 (activin A receptor, type 1)
- Kdm1a (lysine (K)-specific demethylase 1A)
- Ryr1 (ryanodine receptor 1, skeletal muscle)
- Fkrp (fukutin related protein)
- Hspb8 (heat shock protein family B (small) member 8)
- Cfl2 (cofilin 2, muscle)
- Pfkm (phosphofructokinase, muscle)
- Flnc (filamin C, gamma)
- Hoxb1 (homeobox B1)
- Zfp106 (zinc finger protein 106)
- Epg5 (ectopic P-granules 5 autophagy tethering factor)
- Hmbs (hydroxymethylbilane synthase)
- Synm (synemin, intermediate filament protein)
- Samd1 (sterile alpha motif domain containing 1)
- Klhl31 (kelch-like 31)
- Capn3 (calpain 3)
- Hprt1 (hypoxanthine phosphoribosyltransferase 1)
- Coq8a (coenzyme Q8A)
- Ppp1r13l (protein phosphatase 1, regulatory subunit 13 like)
- Myh4 (myosin, heavy polypeptide 4, skeletal muscle)
- Sgcb (sarcoglycan, beta (dystrophin-associated glycoprotein))
- Asnsd1 (asparagine synthetase domain containing 1)
- Dysf (dysferlin)
- Bag3 (BCL2-associated athanogene 3)
- Myof (myoferlin)

Identifier: MP:0000749
Parent terms: is a abnormal muscle morphology
Child terms with annotated genes: skeletal muscle degeneration (30); cardiac muscle degeneration (5)
